Organism: Schizosaccharomyces pombe
Source: Gene Ontology annotations
Aspect: molecular function
Evidence codes: IDA direct assay

Genes annotated directly (1):
- mrc1 (claspin): enables, IDA PMID:20924116

GO term: D-loop DNA binding
Binding to a DNA D-loop. A D-loop is a three-stranded DNA structure formed by the invasion of a single DNA strand that base pairs with one strand of duplex DNA, while the rest of the double-stranded DNA does not unwind.
Identifier: GO:0062037
Synonyms: DNA displacement loop binding
Parent terms: is a DNA secondary structure binding
